Disease: primary coenzyme Q10 deficiency 9
Species: Drosophila melanogaster
Database: Alliance of Genome Resources disease annotations
Description: A coenzyme Q10 deficiency disease characterized by onset in the first decade of life of cerebellar ataxia associated with cerebellar atrophy that has material basis in mutation homozygous or compound heterozygous in the COQ5 gene on chromosome 12q24.31.
Identifier: DOID:0112138
Synonyms: COQ10D9
Parent terms: is a coenzyme Q10 deficiency disease; is a autosomal recessive disease
Evidence codes: IEA electronic annotation

Associated genes (1):
- Coq5 (Coenzyme Q5): implicated via orthology, IEA based on COQ5 (Hsa)
